down Rapamycin vs Ctrl Exp1 MEFs (Mouse) [21659605]
Mus musculus, Enrichr library SILAC Phosphoproteomics

Study: PMID:21659605
Set type: proteins whose phosphorylation changes after a perturbation
Resource: http://amp.pharm.mssm.edu/lib/keacommandline.jsp

Genes (637):
Lig1, Bclaf1, Fnbp1l, Sipa1l1, Eme1, Pkn1, Brf2, Msh6, Specc1l, Dpf2, Cdh3, Prkd3, Atn1, Sh3pxd2a, Luc7l, Prrc2b, Anln, Pdzd8, Coil, Dock11, Map2k2, Rad23a, Prkar2a, Atxn2, Matr3,
Rbm15b, Eif4g1, Zfp609, Ccdc88a, LOC100048559, Acaca, Nelfe, Scrib, Zfyve19, Tjp2, Atxn2l, Itsn1, Rptor, Numa1, Tfeb, Ahctf1, Gys1, Myef2, Hnrnpc, Lrrfip2, Traf4, Gpsm1, Epn1, Map2, Ppfibp2,
Acd, Nucb1, Ppp1r2, Ppfibp1, Gripap1, Mier1, Cep350, Psip1, Ccdc85c, Utrn, Hmgn1, Mecp2, G3bp1, Pvr, Prkar2b, Ddit3, Ccdc102a, Phf3, Tsc22d4, Myrf, Inpp5e, Cdk12, Rps6kc1, Slc7a6os, Mybbp1a,
Plk1, Arfgap1, Kif13b, Nfic, Tpd52l2, Pkn2, Zfp395, Dock7, Acin1, Cavin2, Larp4, Cic, Fermt2, Atp6v0a2, Arhgef18, Pfkfb3, Tecpr2, Pum1, Iqsec1, Trmt10a, Pard6b, Rhpn2, Brd3, Fip1l1, Ripk2,
Aak1, Dlg5, Vcl, Ripor1, Baiap2l1, Smarca4, Des, Atrx, Tmem106b, Chd3, Vrk3, Sap30, LOC100047927, Dync1li2, Etl4, Map1a, Ctnnd1, Cul4b, Jund, Morc2a, Cdk13, Hdac1, Rbm3, Pum2, Rabgap1,
Tns2, Rplp2, Patl1, Mpdz, Arhgap21, Fam171a1, Nucks1, Top2a, Hsp90ab1, Usp9x, Afdn, Strap, Myo5a, Wnk1, Rsl1d1, Arl6ip4, Mast4, Stk10, Kansl2, Lime1, Washc2, Cdk3, Kat7, Hmg20a, Ehbp1l1,
Lbr, Larp7, Ndrg3, Kank2, Stk39, Psat1, Clasrp, Pde4d, Map4k5, Nup153, Nfib, Map1b, Oga, Ahnak, Zc3h18, Bptf, Gm6180, Yju2, Sltm, Igdcc4, Bnip3, Canx, Sun2, Slc44a2, Armcx3,
Sqstm1, Nsun2, Pxn, Cdk11b, Cavin1, Sec31a, Rps6, LOC100048812, Fam114a1, Ndrg1, Dnmt1, Lamtor1, Rbm10, Kif23, Eif4ebp1, Akap13, Arhgap29, Plekha6, Stk11ip, Mycbp2, Dennd2a, Ldhd, Zdhhc5, Ralgapa1, Lmnb1,
Dab2, Rbm34, Nav1, Hdgfl2, Rab11fip5, Dip2b, Raf1, Ccnl1, Zc3hc1, Elavl1, Rab14, Dcbld2, Pwwp3b, Wdr4, Akap12, Hnrnpul1, Zc3hav1, Arf2, Top2b, Hck, Pcbp2, Maco1, Edc4, Lsm14a, Tmem87a,
Irf2bpl, Prkcd, Gramd2b, Dbr1, Bmp2k, Nvl, Grb10, Zfr, Riok1, Neurod1, Trim28, Dtnbp1, LOC100047235, Pi4k2a, Ppil4, Clasp1, Retreg2, G3bp2, Mcrs1, Arid1a, Sf3b2, Lemd3, Srrm1, Ccnk, Eif4ebp2,
Nf1, Mre11a, Dgcr8, Riok2, Prmt3, Mid1ip1, Pola1, Pcm1, Afap1l2, Klc4, Farp1, Wdr3, Slc24a3, Snap23, Fam117b, Ncor1, Luc7l2, Brwd1, Pkp2, Cntnap3, Srpk2, Trp53bp1, Cux1, Mtfr1l, Crkl,
Bicc1, Rbm25, RAB1, Rplp1, Abl2, Hmga2, Gbf1, Snx24, Slc12a4, Usp15, Hirip3, Raly, Mcm6, Larp1, Atf7, Snx17, Atp13a3, Tjp1, Iws1, Uvrag, Tbc1d15, Aurkb, Arpp19, Ap3d1, Scel,
Tpr, Trip12, Cnot12, Cep170, Arhgap12, Arhgef10, Lima1, Tlk2, Mcm2, Ctdp1, Vim, Chd1, Ppip5k2, Dap, Unk, Huwe1, Crtc2, N4bp1, Bag3, Tbc1d4, Mepce, Mprip, Vamp4, Pdzd2, Pip5k1a,
Cenpu, Sipa1l3, Noc2l, BC003940, Dbn1, Ablim1, Gpi1, Smg9, Lrrfip1, Ppp1ca, Hnrnpk, Tcf3, Rprd2, Rnaseh2a, Hdlbp, Abcc1, Pus7, Ppp2r5a, Tox4, Fxr1, Eif3c, Srrm2, Reep1, Carhsp1, Map4,
Zc3h13, Pbrm1, Tra2a, Cgn, Sbno1, Phldb2, Wrnip1, Rplp0, Tfe3, Lmna, Krt19, Macf1, Dtd1, Trp53bp2, Npm1, Epn2, Akt1s1, Ddx41, Ubl7, Git1, Sgta, Mink1, Wbp11, Arvcf, Ddx51,
Xrn2, Tbc1d1, Pdlim1, Rftn2, Gtf2f1, Nucleolin, Prkaca, Psma5-ps, Rprd1b, Rab7, Bora, Elf4, Champ1, Plekhm1, Dnajc2, Niban2, Nop56, Tut7, Smpd3, Tns1, Filip1l, Ap1m1, Enah, Chd8, Baz1b,
Ncoa3, Runx1t1, Mpp2, Gpr39, Dck, Zbtb35, Hdac2, Exoc1, Osbp, Birc6, Rtn4, Pcyt1a, Add1, Trmt1, Cd2bp2, Jmjd1c, Sfswap, Dcaf8, Nexn, Nacc1, Epyc, Eif3b, Sh3rf1, Kmt2a, Nab2,
Hnrnph1, Dennd1b, Cobll1, Mapk14, Setd2, Gse1, Polr2a, Tbc1d10b, Nisch, Hells, Pds5b, Nol8, Shroom2, Msantd3, Ubr4, Usp8, Basp1, Ppan, Prrc2a, Tfip11, Tcof1, Arhgef40, Flnb, Dtnb, Bap1,
Myl12a, 1110004F10Rik, Ralgapa2, Slc4a4, Ppp1r12a, Zswim8, Tuba1a, Ppp1r11, Srsf10, Nherf1, Srsf11, Chd4, Nup98, Edc3, Igf2r, Pard3, Syap1, Ptges3, Plin3, Serbp1, Dcp1a, Inpp5f, Syne2, Kdm3b, Bin1,
Kansl1, Nfx1, Ulk1, Mtres1, Supt6, Eva1b, Smarcc1, Znrf2, Rps6kb1, Hdgf, Peg3, Fbxw9, Parva, Cwc22rt7, Eif3a, Cc2d1a, Tmpo, Ehmt2, Arhgap31, Arhgap39, Mtmr2, Emg1, 2310022B05Rik, Cpd, Ranbp2,
Ptpn14, Racgap1, Med24, Ogfr, BC018507, Phactr4, Kdm2a, Fancd2, Sec62, Eef1b2, Pla2g4a, Rrp1b, Nop14, Usp24, Rras2, Kdm5a, Med1, Kdm4b, Tbc1d10a, Phldb1, Slc39a3, Ybx1, Fcho2, Ranbp3, Jpt1,
Prrc2c, Eef2k, Zfp830, Cask, Map3k1, H2bc11, Gtpbp1, Hnrnpa1, Mia3, Pwp1, Pcbp1, Slk, Prpf40a, Safb, Phax, Cbx5, Cep131, Sipa1l2, Hnrnpul2, Irs2, Abcf1, Palld, Epb41l3, Ckap5, Gm11223,
Nolc1, F11r, Utp18, Prpf38a, Arfip1, Tmem237, Ptpn13, Usp14, Fndc3a, Dkc1, Glcci1, Pi4kb, Eif5b, Fzr1, Pak4, 1110038F14Rik, Nfrkb, Rbm15, Fnbp4, Foxk1, Sash1, Fsaf1, Rpl15, Snx30, Pphln1,
Nav2, Atad2, Dnttip2, Cttn, Cobl, Anks1, Ncor2, Specc1, Ibtk, Hnrnpd, Tgs1, Ahnak2, Gpn1, Baz1a, Pak2, Rbm5, Strip1, Gatad2b, Eif3g, Zfpm1, Fam13c, Rarg, Rabl6, Dzip1l, Retreg3,
Zfp516, Aif1l, Ptpn21, Pdcd11, Tnrc6b, Atp2b1, Tprn, Dlgap4, Nkapl, Mfap1b, Atp13a1, Ubxn7, Nup35, Zfp106, Naca, Cnbp, Rbm28, Nhsl3, Uso1, Mettl16, Taok1, Plekhg3, Thrap3, Ercc6l, Arhgap35,
Eif5, Virma, Naa38, Fkbp15, Rps6ka1, Mrgbp, Dlg1, Ddx10, Phf8, Nemf, Hspa12b, Zmynd8
